Organism: Mus musculus
Source: miEAA, miRTarBase mature

microRNAs (2):
- mmu-let-7b-5p
- mmu-miR-9-5p

microRNA set: Ptgds
